Structure: magnocellular reticular nucleus
Species: Mus musculus
Database: Alliance of Genome Resources curated wild-type expression
Identifier: EMAPA:38260
Parent terms: is a brainstem nucleus; part of medulla oblongata
Aspect: anatomical structure

Genes expressed here (1):
- Stx12 (syntaxin 12): (TS26, immunohistochemistry) PMID:12172780
